Organism: Pseudomonas aeruginosa PAO1
Source: Gene Ontology annotations
Aspect: biological process
Evidence codes: IEA electronic annotation

Genes annotated directly (1):
- edd (phosphogluconate dehydratase): involved in, IEA

GO term: Entner-Doudoroff pathway
A cellular carbohydrate catabolic process that converts a carbohydrate to pyruvate and either glyceraldehyde or glyceraldehyde-3 phosphate by dehydration and aldol cleavage via a gluconate or 6-phosphogluconate intermediate.
Identifier: GO:0061678
Parent terms: is a pyruvate metabolic process; is a carbohydrate catabolic process
